# ubiquitin-dependent catabolism of misfolded proteins by cytoplasm-associated proteasome (GO:0071629)

Organism: Saccharomyces cerevisiae
Source: YeastEnrichr library GO Biological Process 2018
Set type: genes annotated to a Gene Ontology biological process

Genes (9):
NPL4, UBR1, UBC4, UFD1, GIM3, CDC48, UBR2, FES1, RAD6
